Disease: Danon disease
Species: Homo sapiens
Database: Orphanet rare diseases and associated genes
Description: A rare X-linked genetic condition due to deficiency of the lysosomal-associated membrane protein 2 (LAMP2) characterized by severe cardiomyopathy and variable degrees of muscle weakness, frequently associated with intellectual deficits (in males).
Identifier: ORPHA:34587
Parent terms: is a Glycogen storage disease with hypertrophic cardiomyopathy; is a Familial dilated cardiomyopathy; is a Lysosomal glycogen storage disease; is a Glycogen storage disease; is a Muscular glycogenosis; is a Rare syndromic intellectual disability without multiple congenital anomalies/dysmorphic syndrome

Associated genes (1):
- LAMP2 (lysosome associated membrane protein 2): disease-causing germline mutation(s)
